# B cell, Brain, Glioma

Organism: Homo sapiens
Source: CellMarker 2.0
Tissue: Brain
Condition: Glioma

Marker genes (3):
- CD19 (CD19 molecule): experiment (PMID 34267752); review (PMID 34117475)
- CD79A (CD79a molecule): experiment (PMID 34267752)
- MS4A1 (membrane spanning 4-domains A1): reported as CD20; review (PMID 34117475)

Cell Ontology: CL:0000236
Papers: The immune landscape of common CNS malignancies: implications for immunotherapy. Nature reviews. Clinical oncology 2021 (PMID 34117475) | EVA1C Is a Potential Prognostic Biomarker and Correlated With Immune Infiltration Levels in WHO Grade II/III Glioma. Frontiers in immunology 2021 (PMID 34267752)
